Organism: Homo sapiens
Source: ChEA3 tissue library, fibroblast
Content: genes co-expressed with the factor in samples of this tissue

Co-expressed genes (300):
CECR2, TRIM71, FAM169A, LIN28A, BEND4, SALL2, SALL4, LIN28B, CCDC88C, JARID2, IGF2BP1, FHIP1A, MDN1, CXADR, TET1, GRID2, ESRP1, N4BP3, CRIPTO, PIM2, TC2N, RCC2, MYCN, P2RY1, RIMS4,
AIF1L, USP44, USP9X, SEPHS1, SEMA6A, F11R, PHC1, PRKCQ, KDF1, TMEM125, CAMKV, DNMT3B, TRIM24, KIF21B, CD24, AFDN, ADD2, CBX2, SORL1, TUBB2B, ADGRV1, LRBA, CRIP3, AP1M2, ACVR2B,
KDM1A, ZFP42, COBL, TUNAR, RP5-862P8.2, STK26, SINHCAF, STRBP, VASH2, JADE1, AASS, L1TD1, WNK3, GABRB3, VRTN, CGNL1, PPP1R16B, CBLC, KDM6A, PLA2G3, PALD1, GLDC, TTC9, MAP7, KDM5B,
DENND1C, GRK3, BNIP3P9, IGSF21, IL17RD, VWDE, KLKB1, RP11-255H23.2, CACNA1B, FGFR2, DUSP16, NKAIN1, MAL2, GCNT2, ZNF525, PDZD4, KCNG3, PROKR1, SNRPN, TMEM151B, IQGAP2, ENTREP1, LCK, RCOR2, ARFGEF3,
SYT6, HOOK1, TENT5B, FNBP1L, PHF21B, NANOG, EPB41L4B, GPRIN2, PREX2, KLHDC7A, JMJD1C, POU2F1, EPHA1, PRSS45P, HTR7, TDRP, TERF1, IGSF9B, JPH1, KCNK5, PROM1, SLC7A3, AQP4, TAFA4, EPB41,
NUP205, ACACA, ZNF732, CHST4, CALB1, CNOT1, ALMS1, ARID3B, CELSR3, ZNF678, RIMS3, PHLPP1, NLN, PNMA3, DCP2, SMARCC1, ZSCAN10, TAF4B, CNMD, FRAT2, NSD1, RBM12B, WSCD1, ZNF423, TEX15,
NBEAL2, RBM47, KCNQ2, NELL2, MBTD1, PAK1, CHD7, LRATD2, CBS, UNC13A, RAB11FIP4, FGF19, SPINT1, LRRN1, RESF1, POLR3G, RBM12, RP11-554D14.2, CCND2, CHD8, NMRK2, PDE7A, PRDM14, GRB7, HSD17B4,
JPH3, PRKX, LIG3, WNK2, CRMP1, RYR2, IGF2BP3, FHDC1, ZNF204P, GLS2, NR6A1, FRAS1, CORO2A, N4BP2, C13orf42, PCDH1, NLGN4X, PPM1H, PPM1E, GRIP1, GALNT17, ANAPC1, CDH3, PLCH1, HSP90AB1,
FAM131B, USP28, UGP2, PELI1, ZNF462, CLDN6, SMARCA5, RASL11B, KIF26A, MYO5C, KDR, PROKR2, UGT3A2, DGKK, XKR7, FZD3, ZNF121, PCSK9, SPTBN2, CLDN7, CYYR1, CDS1, PCDHAC1, BEND3, KLHL23,
ZDHHC22, KIRREL2, APELA, FGFBP3, HMGCR, FGFR4, ZBTB39, SCG3, MED12L, NKX1-2, RPS6KA1, HOMER1, PROK2, RAB19, TJP3, PAIP2B, DSG2, PLEKHG4B, BCR, YBX2, SOX13, VANGL2, SMPDL3B, ARHGAP19, MAT1A,
HSD11B2, LHFPL4, ZNF532, NECTIN1, ATF7IP, HIC2, RBM27, HMGB3, PTPRZ1, PLP1, GRIK5, EIF4EBP2, AK4, CUX2, PTPN6, PAWR, PANK3, PCDHA11, HCN4, TRIM28, REPS1, SEPTIN3, AFG3L2, TNFRSF8, CCNB1IP1,
CARD11, LRRC8B, NUDT10, PSIP1, EPCAM, INPP5F, HTR2C, MAP3K9, PPM1B, PAICS, MEX3A, TMEM132B, DPPA2, CKMT1A, TICRR, FAM220CP, CDK18, RP11-520B13.8, IGDCC3, ADGRL1, CACNG5, ZMYM3, AGTPBP1, PRSS8, CDH1

Transcription factor: ZNF398 (zinc finger protein 398)
